Organism: Homo sapiens
Source: Gene Ontology annotations
Aspect: biological process
Evidence codes: IBA biological aspect of ancestor; IDA direct assay; IEA electronic annotation; IEP expression pattern; IGI genetic interaction; ISS sequence or structural similarity

Genes annotated directly (18):
- ITGB2 (integrin subunit beta 2): involved in, IDA (part of neuron cell-cell adhesion) PMID:10741396; IDA (part of leukocyte cell-cell adhesion) PMID:1448173; IDA (part of phagocytosis; part of leukocyte cell-cell adhesion) PMID:16985175; IDA (part of leukocyte adhesion to vascular endothelial cell) PMID:1980124; 2 more
- ICAM2 (intercellular adhesion molecule 2): involved in, IBA
- NPNT (nephronectin): involved in, ISS PMID:15754038
- ITGB3 (integrin subunit beta 3): involved in, IDA (part of heterotypic cell-cell adhesion) PMID:12477717
- ITGAD (integrin subunit alpha D): involved in, IDA PMID:8777714; IEA
- ITGA2B (integrin subunit alpha 2b): involved in, IDA (part of heterotypic cell-cell adhesion) PMID:12477717
- ITGB1 (integrin subunit beta 1): involved in, IEP PMID:17704059
- ICAM3 (intercellular adhesion molecule 3): involved in, IDA PMID:1448173; IDA PMID:8777714; IBA; IEA
- ITGAX (integrin subunit alpha X): involved in, IDA (part of phagocytosis; part of leukocyte cell-cell adhesion) PMID:16985175; IEA
- ICAM4 (intercellular adhesion molecule 4 (Landsteiner-Wiener blood group)): involved in, IDA PMID:12477717; IDA (part of phagocytosis; part of leukocyte cell-cell adhesion) PMID:16985175; IBA
- ICAM5 (intercellular adhesion molecule 5): involved in, IDA PMID:10741396; IBA; IEA
- VCAM1 (vascular cell adhesion molecule 1): involved in, IGI with ITGA4, AGER (part of cellular response to amyloid-beta; occurs in brain microvascular endothelial cell) PMID:11078691; IBA
- ITGA4 (integrin subunit alpha 4): involved in, IGI with VCAM1, AGER (part of cellular response to amyloid-beta; occurs in monocyte) PMID:11078691
- ICAM1 (intercellular adhesion molecule 1): involved in, IDA (part of leukocyte adhesion to vascular endothelial cell) PMID:1980124; IDA PMID:3340213; IBA; IEA
- ITGAL (integrin subunit alpha L): involved in, IDA (part of neuron cell-cell adhesion) PMID:10741396; IDA (part of leukocyte cell-cell adhesion) PMID:1448173; IDA PMID:3340213; IEA
- ADAM9 (ADAM metallopeptidase domain 9): involved in, IEP PMID:17704059; IBA
- PLPP3 (phospholipid phosphatase 3): involved in, IDA PMID:12660161
- ITGAM (integrin subunit alpha M): involved in, IDA (part of leukocyte adhesion to vascular endothelial cell) PMID:1980124; IEA

GO term: cell-cell adhesion mediated by integrin
The attachment of one cell to another cell via an integrin, a heterodimeric adhesion receptor formed by the non-covalent association of particular alpha and beta subunits.
Identifier: GO:0033631
Synonyms: cell-cell adhesion mediated by integrin complex
Parent terms: is a cell adhesion mediated by integrin; is a cell-cell adhesion
